GO term: negative regulation of mitochondrial fusion
Species: Dictyostelium discoideum
Database: Gene Ontology annotations
Description: Any process that decreases the frequency, rate or extent of merging of two or more mitochondria within a cell to form a single compartment.
Identifier: GO:0010637
Parent terms: is a regulation of mitochondrial fusion; is a negative regulation of organelle organization; is a negative regulation of developmental process
Regulates: negatively regulates mitochondrial fusion
Aspect: biological process
Evidence codes: IMP mutant phenotype

Genes annotated directly (1):
- fszB (mitochondrial cell division protein): acts upstream of or within, IMP PMID:31881789
